# choline biosynthetic process

Organism: Arabidopsis thaliana
Source: Gene Ontology annotations
Aspect: biological process
Evidence codes: IMP mutant phenotype

The chemical reactions and pathways resulting in the formation of choline (2-hydroxyethyltrimethylammonium), an amino alcohol that occurs widely in living organisms as a constituent of certain types of phospholipids and in the neurotransmitter acetylcholine.

Genes annotated directly (1):
- XPL1 (S-adenosyl-L-methionine-dependent methyltransferases superfamily protein): acts upstream of or within, IMP PMID:15295103

Identifier: GO:0042425
Synonyms: choline anabolism; choline biosynthesis; choline formation; choline synthesis
Parent terms: is a choline metabolic process; is a biogenic amine biosynthetic process
